Transcription factor: PTEN (phosphatase and tensin homolog) (part 2 of 3)
Species: Homo sapiens
Database: TFLink, small- and large-scale evidence

Targets, continued:
MRPL21, UHRF2, CFL2, ATF7IP, ZNF503, SUZ12, TRNP1, TMEM205, PPP6R3, TMEM208, TM9SF3, TOP3A, ATF1, RHBDF2, PIN1, ASPHD2, LIPT1, ZFYVE19, SLC39A10, PCDHB2, SLF2, PLXDC1, ALDH1A2, MTHFD1L, CDS1,
TUFM, TRIM33, STEAP3, ZNF277, CDK20, ATF6, FADS3, HMG20A, LRRN2, SFTA2, HSD11B1L, SYN2, PPL, COMT, KRT72, MYCBPAP, RSPO1, CTTNBP2, RAPH1, HSPA6, INTS4, RPL6, ZC3H12D, CYC1, CFAP46,
NDEL1, PAGR1, RASGEF1B, DCAF13, RBM17, ADPRM, NLGN2, LGI4, ARRDC3, EDEM1, MEF2C, TMEM132D, WNK2, LLGL2, TM6SF1, SOX10, B4GALNT1, PITX2, CHDH, THBS1, SEC23IP, DNAJB4, GRAMD2A, MVD, SNX24,
AGRN, FKBP1A, COQ8A, PTPN14, PXT1, AUH, RASSF4, HCN1, SALL3, FOXF1, CPT1C, LGI3, C2CD2, RAD21L1, PAICS, TMEM45A, LMO7, ARIH2, USPL1, RNF187, MORN1, LPAR3, RAB2B, DNAJC1, PDCD11,
OAT, VARS1, RBPJ, SLC30A2, RASGRP3, NCAN, TRADD, CDC42BPB, MAD2L2, CASP9, PRCC, CYP2J2, WWP2, PHACTR2, MFN2, ATMIN, XK, PSMG3, CCDC63, MCM7, TNFRSF19, ZNF362, TXNL1, ALG6, DUSP12,
POLD3, ACP2, FCHO1, ZCCHC18, HABP4, SETX, FYN, MAP7D2, KLF6, CAPN10, CDK5RAP1, DCLK3, CHN2, CD70, ZAP70, ATP5PF, PUS7L, FBXL7, OTP, IGSF9, SERTAD3, TSTD2, SUN1, POLR3B, CILK1,
SYT16, RTKN, SLC39A9, TMEM52, SMARCC2, HES1, KIZ, CORO7-PAM16, TENM2, SMIM17, GID8, OR10S1, PAX9, SLC4A11, CCDC12, YBX1, AHNAK, TALDO1, TRPS1, RNPEP, NKX6-1, U2AF2, CBX7, HOXA3, LIMCH1,
KCNA4, ING5, SYT1, UVSSA, ZNF589, LRRC23, IFT122, CHRND, EFEMP1, HECW2, CNN2, BAIAP2L2, NDOR1, PSMC3, SPHK2, ARID4A, SRSF8, PLEKHG5, KALRN, DYDC1, ANKDD1A, UBE2D4, MORN3, TTC22, ZKSCAN1,
FAM20A, MTERF3, SMTNL2, DCBLD1, ARPC1B, QTMAN, PSKH1, TRUB2, UCP2, PABPC1L, SESN1, PRPH, PSMA7, SLC35F2, NAA38, SF3A3, NT5E, AFF3, AP5Z1, EP400, CIMAP3, GEMIN6, TRPM7, FMNL3, DSTN,
MVK, PELP1, UBC, PSIP1, FGR, GDF9, RRP1, SPART, SLC71A3P, SIGIRR, NHERF2, IRS2, DPY19L4, PDIA5, NR0B1, NHLRC2, BTRC, LZTS2, RREB1, TMEM187, SLC18A3, DTNB, MPO, TOP1MT, MPHOSPH6,
CXCL1, AGAP3, PTGS1, WNT11, TACC1, TEX2, ECT2, POTEH, RTKN2, MYOZ3, EP400P1, ECSCR, GNPTAB, TOR1AIP2, CAPN14, AGPAT3, YPEL5, C1QTNF2, SGPP2, MREG, BMP1, INTS14, PTK2B, WWC3, NAV1,
CRAMP1, PRR7, DDHD2, GCN1, FOXP2, SHISAL2A, UBXN2A, SPOPL, BRD3, CAMK2N1, DUSP3, MOV10L1, KLHL23, FAM78B, ZCWPW2, KCTD12, CACNG7, ZNF746, PANX1, PACSIN2, NUBP2, MAP3K5, SF3A1, ZEB2, STIMATE,
FBXO33, ABHD17A, FBXO42, PSMD11, HAGHL, IBA57, TATDN3, IGKV1D-43, DTNA, FLT1, PSME3, SETD5, SH2B1, PDE6D, TIMM23B, MED25, GSK3A, ANO8, MYO1D, EFCAB11, EMC8, CRAT, INTS11, TTLL5, SMIM10L2B,
KLLN, PON3, PRSS56, ADGRL1, SH3RF3, MCU, RBM44, PPP2R5B, CXXC1, SUN2, DCAF5, ABHD6, EFR3B, FOXC2, CSF1, NOB1, MYH10, JUP, CCDC91, KDM1A, GALNT2, ODAD3, TEDC2, ATP5MC2, SLC47A1,
LARP4B, PLXNA4, BLTP1, AAAS, PDCD5, PRDX4, WDR75, UBE2B, ULK1, POC1A, EHD2, CDKN2A, IZUMO4, UQCRC1, SNX6, POP1, CIMIP5, POLR1D, PRPF39, ADSL, TMEM44, KANK4, YRDC, PDE8A, RNPEPL1,
CFL1, RFX4, DPYS, RABEP1, WASF1, NAT14, HSD17B12, POM121C, FBXO22, PLEKHM1, FHIP2B, SDF4, YTHDF1, NDUFA10, ALG10B, DCAF1, DNAH8, KL, ZFYVE26, ACTR3C, INSRR, PHF10, ROGDI, CAPN7, ZNF736,
ABCA3, PIEZO2, VPS33B, RNF145, ENTREP3, TUBGCP3, ZDHHC20, APBA2, NCOA5, GLCCI1, PDP1, DAZL, GLOD4, ATAD2B, SIRPA, CADM4, GGN, ATP6V1H, ZNF624, ERCC3, WRAP73, EDN1, ACOX3, MAN1C1, GPR180,
FANCC, MADCAM1, NCAPG, CGAS, CGB7, PPAT, PRKCI, RBBP7, SLC25A13, KLHL13, NOS3, ABR, GYG2, IL1R1, TRIB2, DNAH11, SLC12A8, CCDC167, MRPL40, KRT16, SAT1, ASTN2, POLR3H, SLC12A9, NCS1,
PNLDC1, SLC24A1, KCNK3, ICA1L, U2SURP, RSPO3, NXPH2, ADAM11, EFNB2, DUSP4, SMAD4, STARD9, PSMD8, ADCY2, SHFL, JAK1, PTPRG, GGNBP2, YOD1, THSD1, RNF227, GRIA4, RABEP2, GRAMD1C, CNOT12,
ADGRB3, MS4A12, VAX1, COL9A3, PRDX2, MTCL2, UBE2Q1, NAA35, NICN1, SLC5A7, RNF38, DERA, GABRD, VANGL1, TMBIM6, ARMH1, SNX19, TNFRSF8, C1orf159, RNF135, BRAF, TARS2, DLGAP5, ECD, KRABD3,
NPLOC4, ACTR3, PIP5K1C, CECR2, NOP53, EIF3E, CEP112, METTL2A, TNIK, REV1, CSNK2A2, TBC1D23, SEC63, ACTN2, NCBP2AS2, PRSS48, PPIH, CR2, CAND1, COX16, SMAD1, HAUS8, TXNDC5, KCP, COMMD4,
CCDC33, PHAF1, TARS1, GMFB, PRSS36, LRRC42, FOXD1, HIF1AN, FBXO11, NUCKS1, SHISA9, PTPRN2, TAX1BP3, MRPL48, H1-0, KBTBD12, ACVR2A, HPX, RBM24, PLD6, RASD1, HIPK3, XPO4, ZNF384, PYGB,
CD300A, MRFAP1, S100A14, COPS9, CTNS, CEP57L1, EIF4B, SLC27A2, CREB3, AHNAK2, NOVA1, DDX23, SSBP4, FAM81A, DHX29, MINDY4, CCER2, PHC2, TTC21A, FNDC10, OLIG1, RASAL3, ELMO2, GATA6, WDR72,
FAM91A1, NEK9, HSPA9, PEX5, KDM7A, SEMA4D, TMEM229A, COQ8B, HSPB9, CLDN23, HDAC11, BARD1, OXSR1, SLC39A13, DPY19L1, FAM228A, C15orf40, ZNF667, ANLN, IKBIP, ZNF618, RAB43, ACADM, TMEM201, STK32A,
PASK, SH2D5, CCKBR, ZNF74, SNX13, NETO1, TMPO, OSBPL3, TMEM121, UGT8, TKT, DLC1, WNT7B, TOP3B, ABAT, MAP4K1, HSPE1-MOB4, CCDC6, GPAT4, NDRG1, PPP1R7, EMILIN3, TSR2, TWIST1, SLX4,
ANP32A, GABRQ, ETFBKMT, R3HDM2, CCSER2, AJM1, SHISA3, SMARCD1, CD55, QDPR, NME2, MED16, GRIN3B, TBX3, MERTK, FBXO41, POMGNT2, NCOA2, NXPH3, FNDC5, TGDS, LHFPL3, PML, STK11, PDE4A,
SOX2, GABRG3, EGFL7, ATP13A1, NAA40, CDC42EP3, ADAT3, MEGF9, ABI3, FAM168B, AP2A1, CFAP410, THOP1, ZNF429, FITM2, TBCCD1, ANKRD34A, USP34, ADAM15, PIGW, ANKRD31, MMS22L, ATP5MJ, PMS1, IL13,
ATP6V0D1, KDELR2, LZTS3, DCUN1D1, QKI, FLT3LG, PTPRK, SLCO4C1, FHOD1, KIF20A, LETMD1, VEGFA, CRACD, GDA, NCKAP5, BICDL1, ZBTB35, FES, YBEY, VPS18, CIAPIN1, NCOA1, TTYH3, SRCAP, GABBR1,
MTBP, GALNT4, FSTL1, RASGEF1A, KCTD15, MEX3A, PACS1, NOBOX, ASS1, P3H2, NUMA1, CD151, ELN, SPATA21, NPEPL1, RORB, PSMC5, RUVBL2, GLIPR1L1, SPG7, GPA33, ZBTB17, PHPT1, P3H1, KIF18A,
CEP85, PHF2, GUCD1, SGK3, DNAJB12, SEPTIN2, IQSEC1, ZNF444, RRAGD, MARCHF1, CHAMP1, UBQLN1, PLXNA3, CORO1A, TBC1D13, PRELID3B, CTNNBL1, HDC, TRPM2, PPP2R2C, SIN3A, TIMM44, TSKU, XPNPEP1, MBD2,
MPDZ, MAFF, PRKD2, BLOC1S4, KCNA2, GALT, UQCRC2, SDHC, RANBP6, PLEKHG4, GSTA4, MOB1A, SLC25A33, RPRD1B, EPHA10, MRPL58, ADAMTSL5, DNM3, CCDC137, IFNAR1, ATG5, ZNF34, NMRAL1, ANAPC16, IVD,
MRPL18, NFKBIL1, LHPP, NCOA7, LAS1L, STAT3, MFSD8, ESYT3, FAM184B, DNAJB14, DOK6, OOEP, AQP3, CTDSPL, GLI4, C8orf33, SLC32A1, ATG12, PRR16, CDK5R1, FAR2, KCNF1, RGS9BP, EFHC2, CNTNAP2,
TVP23A, NR1H2, CC2D1A, MAST3, RNF24, C6orf47, TRIR, PPP2R2D, C18orf54, AP4M1, EML1, GAREM1, COQ9, EFNA3, TMEM14A, RFC2, ABHD14A, OCEL1, PABIR1, NFATC3, IL20RA, ANHX, PAQR9, SMIM7, SCN5A,
THEMIS2, SPEF2, FUBP3, HACD3, KCNK10, ABCB6, PPP2R5C, PMPCA, ZNF839, FAM120C, RTL6, GNAI1, CDH2, MECOM, SLC37A3, EVC, MAOB, MYO19, ENDOV, CPSF7, RPS10, EBF2, EXOC3, RECQL5, C2CD5,
CHST13, MTMR9, SOD3, CPSF1, MELTF, ST6GALNAC2, KIF1B, GLT8D1, GNB4, GNS, NAGPA, TJP2, SEC62, ETHE1, HOXA9, EHMT2, JOSD2, PIK3CB, CHD5, IFNA2, ZFTRAF1, LRP4, EXTL3, EDC4, AKT2,
IL18RAP, YIF1A, TIAL1, ERCC1, SEPTIN9, PIGL, TSNAX-DISC1, PGPEP1, SLC36A1, PGD, CEP95, PPP2R3C, ADRA1D, RIIAD1, TMOD2, MCMDC2, PCSK7, DES, CADPS, PPP4R1, KLC1, MSTO1, CRB1, ZBTB48, GLI3,
TPR, MYBPC2, ZNF613, MYO9B, LRIG3, GCGR, APLP2, RPS10-NUDT3, ELF4, PRR22, ACVR1B, GDAP1, SAA1, SMPD2, FBXO6, SLC6A6, IFT140, CLDN16, MATR3, TMEM220, HPS6, ZNF423, KIF1C, GJB6, ROPN1L,
WTIP, MORC1, CNBP, STARD3NL, TBC1D24, FAM222A, SZRD1, ARPC1A, ELP2, ZNF451, CPLANE2, SPEG, ZDHHC17, MAPK1, PER2, SBDS, MICU1, C21orf58, GLUD2, RGPD8, RETREG3, DMKN, ZNF704, ALKAL1, CAPZA1,
GTPBP1, FBXL2, IL12RB2, MMP17, PTEN, CREB1, PROKR1, LTF, SMIM13, USO1, LZIC, CAMLG, YY1, ARGLU1, NOC4L, SRP54, NAF1, ERFE, PLXNA1, PLCH2, DAG1, MYBL1, GOLIM4, MRPS7, ADGRG2,
RUBCN, GAK, PRRT1, GATM, ADAMTS4, SLC2A4RG, TNFRSF21, MFSD12, LFNG, FAAH, PHKB, TMEM114, CHST15, CNTNAP3B, LDHA, COX7A2, TOR4A, SDHAF3, STRA6, PFDN4, NEIL2, LMO2, SLC35F6, DENND4B, RINL,
CDH22, CORO1C, LRRC75B, TUT4, BPNT2, ARMC10, DCLRE1C, OXLD1, EXT2, PTPRCAP, ERICH3, SERBP1, ST8SIA1, SIX4, HSBP1L1, TRIM29, DIAPH3, ENPP4, NRXN2, LSS, SPRING, TNS1, ZNF605, GPR78, RIOX2,
ERGIC1, CHST9, TGFBRAP1, CFLAR, TBC1D7, CDK13, LAMC1, MAP3K7CL, YBX2, CDK2AP1, CUTC, ACACA, BAG1, GPR37, VPS45, FIZ1, SLC13A2, REEP4, DGKE, TEX46, H6PD, ING2, HMCN1, ZRSR2, ZFPM1,
TMED5, ZNF682, MCOLN3, CCDC38, LIN9, LPCAT4, PTH2R, LYSET, MFAP2, SMCHD1, ACOT2, DPY30, SELENOF, HDGFL2, HRAS, FDXR, SYTL2, CACNA2D2, RP2, SP8, UBE2A, OST4, PRKAA1, GASK1A, LRP8,
FAM78A, TBC1D26, ATP5MF, BCORL1, DCAF4, RAD1, GPRC5B, FAAP24, SIK2, POLA1, ECPAS, WNK1, CMTM7, TOR2A, IGFBP3, ENAH, PTGES3, URI1, BOLA3, GSTM4, PRICKLE3, COL24A1, TASOR, CCDC68, B4GALT1,
TIMM9, RAB11FIP3, ZNF197, TCF7, ABHD11, NDUFV2, DENND6B, THRB, FGD4, PRKN, TSNARE1, ZNF582, FAM169A, ZYX, SEC16A, PLCB4, PLEKHF2, SYK, NAA30, ECE2, MRPL22, GNPDA1, FZD6, FOXK1, PIGP,
LTBR, ZNF569, PPA1, C5orf63, FN3KRP, IKZF4, ALKBH7, TMEM37, CEP162, TTC14, C8orf88, TYRO3, RGPD3, HSD17B4, LEMD2, NEK5, MMP7, EEF2K, NSD2, TRPM1, SERPING1, ADAMTS9, TTBK1, KLC4, DOCK6,
GDPD3, FANK1, TSPOAP1, SH2D3A, NSMCE4A, SLC39A6, FHL5, RHBDL1, TMEM179, LNP1, HYI, SSH2, NELL1, BIRC5, MSRA, RCAN3, DCXR, RCHY1, PACRG, IL15RA, DCLRE1A, LRRC3B, HHAT, B3GNT2, CACNA1G,
SYDE2, CHST1, LMNB1, SHROOM3, DACT1, RTL10, KIF7, CCDC144NL, FLVCR2, SRC, TRIM65, TSC22D3, ZMYND15, KMT2B, DYSF, SERPINB1, ATXN7L3, IMMT, TNK1, HECTD2, C1orf53, CBARP, HGSNAT, ATXN1, POLG,
IGSF21, PRDM5, PROCR, APPBP2, ZC4H2, NMD3, PPP2CA, MBD5, ARHGAP5, TMPRSS13, PLA2G4C, CYP2E1, INSR, BRAT1, LIN54, NXF1, RBFOX1, VPS26A, FAM3A, MAN2A2, KANK2, PHF20L1, ACAP2, CHAF1A, RAI1,
KLHL11, ADNP2, SPRED3, C17orf75, ATP2A3, VCP, ZNF496, DAAM2, APOOL, VSIG8, RNF207, LRRFIP1, STOX1, ANKK1, RAP2A, GSR, PLPP3, NBL1, HNRNPL, MAST4, AXIN1, SEC24D, TOP1, PAPOLA, KCTD21,
HOXD10, PTP4A1, CA8, MTERF2, NELFA, ING1, LHX3, USP48, TP73, CUX2, SLC6A4, LCORL, MKI67, VPS8, TUSC3, EPC2, NR4A3, PIP5K1A, TTLL9, GEMIN8, ZNF428, JAG2, ARHGAP12, PLAT, CARF,
MCF2L2, SNX17, EXOC4, CRELD1, IER2, HSF4, RIMS2, CLN8, CATSPER2, TRAPPC12, KIF26B, PTPA, RAPGEF1, FAM237B, NFKBIE, IL13RA1, SCMH1, VAC14, XPA, DLG5, DIP2C, CTHRC1, POLR1H, ATP5F1C, SEC22C,
ABL2, ATP13A4, NIPSNAP3B, FBXW4, TRMT5, IPMK, LARS2, NUDT8, AP3B2, PIERCE1, LUC7L, PXDC1, TMPRSS12, DOCK8, LSM6, GMCL1, KIF23, ENO2, COPS7A, BTBD19, ZNF32, PDZD2, TPGS2, TMEM120A, MTHFR,
DHX15, DNMBP, DNAH10, GALNT10, TSTD3P, HPS3, CPNE1, TMX4, UBE2G1, MAPK4, STAU1, ANAPC4, ROR1, AAK1, CPZ, MTA2, NFIX, CCDC69, SPRED1, ZMIZ2, KLRC2, RPLP2, SLC35F5, COL6A2, NAGLU,
ACSL6, PRRT4, NUF2, SIRT6, NRN1L, ZNF57, ASMTL, DHRS1, VAMP5, AGPS, APLF, NDUFA7, REXO1, CYB561, SON, CACTIN, STOX2, CD6, RILP, TRPC1, NEDD4, PPP4R3A, CACNB4, ZNF583, ACER3,
MUC1, BAG5, CDC42EP1, GDPD1, DNPEP, ANGPT2, DIXDC1, RAB22A, FGFR4, PDLIM2, FAM13A, SLC5A2, PMM2, PYDC1, SLC2A13, DHX8, TANGO2, CLVS1, CMTM4, PAM16, ABLIM2, ZNF565, BASP1, PPP1R16A, MAPK8IP3,
KCNH1, VSTM2A, TDP1, TMEM184A, N4BP2, IRS4, NCALD, UNC80, COBLL1, CDO1, PLAC9, TOR1AIP1, RABGGTB, NPAS4, LPGAT1, TESK1, MZT2B, MYRF, RPL18, MAPK8, MAN1B1, CHD1L, CACNA1A, GCH1, TBC1D19,
UEVLD, PPP2R1A, PNRC2, CHD7, APTX, KCNE3, DAB2IP, USP7, FBXO46, RHPN1, NAIF1, MAST1, SYPL2, KLHL5, ARHGEF18, MYZAP, CTPS2, PRADC1, NPDC1, DDX31, INTS1, FUZ, FANCD2, PRKAR1B, SYNDIG1L,
ATRN, RHOQ, CYRIB, ZC3HC1, ZFP30, ADIPOR1, ZNF275, MBLAC1, MCRS1, ARHGAP33, NTMT1, ZNF575, ABCA7, STMN3, LSAMP, AP1S3, NDUFB5, NUDT16, IRF7, HK2, ITGA2B, RAD17, BPTF, MAP3K8, CFAP43,
CNOT11, COLGALT1, APRT, TWIST2, MED23, PLAA, ERI3, PSMG4, NUP210, SLC7A4, ANKRD10, SMG1, PISD, MLXIPL, TIMM10, NOL7, MCM10, SDC2, CNKSR2, NTNG2, TCF24, TSN, HMX3, ZNF587B, LGR6,
NUP42, SNAPC4, SKOR2, WDR25, STX1B, WSB1, ZNF236, LAD1, NBAS, CEP19, TCF7L1, SH3BP4, ERCC5, OTUD4, NHS, OVCA2, CNTN2, ACTL6B, ZNF500, C3orf85, GALNT1, SLC35A5, FGD1, RAB2A, ARFRP1,
DACT2, KCTD8, PAX2, NAALADL2, IRF2BP2, MAPDA, HAS1, TP53BP2, CYP4A11, SNX4, ODF2L, MTMR7, TTC39C, JMJD7, ELAC1, CDCA2, RBBP9, TNRC6B, PDPR, ZNF100, DIPK1C, KIF27, ALG14, YJEFN3, RABL2A,
FIBP, PABPN1, ANKMY2, MT1M, PAN3, ERG28, SPATA24, NUDT19, NUP35, FAM241B, PNRC1, GSTK1, C2orf81, CAV2, FAM184A, ADAMTS12, NPL, SYT14, KPTN, ERMP1, FAM234A, CRYZ, OGFOD2, TUT7, BDNF,
RBM48, MYH11, POLD4, SORL1, RTN3, FBF1, KIF21A, DIP2B, CDC37L1, TXNL4A, TRIM4, BRMS1, NSUN4, CISH, MCM3AP, MTRF1L, PSTPIP2, TBX10, TEX56P, CCL27, ARID2, CSMD3, RAD54B, GPR137, CCDC149,
RUBCNL, NOL9, VPS29, EYA3, GPR137B, JADE3, FGD6, SLC41A1, MTCL1, SQSTM1, LRRC20, MAP1LC3B, SLC35D2, PIGK, CILP2, PRKDC, ZIC3, SF3A2, LRP3, POGK, MTMR2, PLD3, AKIRIN1, SLC4A10, ZDHHC14,
CLPTM1L, NTHL1, INO80B-WBP1, STAC, SGTB, FOXRED2, KIAA0040, ZNF354A, PHF11, USP24, HOXA13, CHML, FAM50B, CYP4F11, GATAD2B, MXRA7, ULK4, PTK7, ALDH3B2, UBE2V2, FNBP1L, CRABP1, PELI3, USP27X, RPRM,
LRPAP1, NAPEPLD, NUMBL, LACTB, SAMD13, RFX6, CORO2A, TMEM161B, STAU2, MIER1, CCDC102B, WDR38, CNOT3, PUM1, PROX1, CBL, FSIP1, ANKDD1B, VPS50, PSCA, PPFIA4, PHETA1, DMRT2, SSC4D, ADAM22,
MIS18BP1, RIPOR2, ZNF329, ZNF276, MT3, TIPE1, ZNF70, TPM2, ANKRD33, PDSS2, RABL6, FKBP9, ADAM12, TIAM2, ARFGEF1, CEP131, MGMT, NRDC, CIMAP2, FGF11, PLOD2, MACROD1, FAM120AOS, FAN1, FAM228B,
GNPTG, NRG2, CPNE7, HTD2, ZNF692, CACNA2D3, MAN2B1, CAPRIN1, SPATS2L, LASP1, AVEN, SLC60A1, TTC13, LIPT2, SAFB2, PMP22, CARNS1, GOSR2, PLEKHG4B, SIRT1, PPFIA3, ABCC4, UNC5D, COX4I2, CHRNE,
PSMC1, LAMB2, TRMT13, ABITRAM, HTR7, TTYH2, HAUS3, PIGO, PRSS45P, ALDOA, TFAP2C, MPRIP, DPYSL3, ATG7, UBXN6, BCL7B, IDH2, ZBTB24, ART5, RPS16, LY6E, KDM5B, LCK, OSR2, NKD1,
DIABLO, KRT10, GLDN, UBR1, STK4, TMEM98, ST6GAL1, OPN3, PTPRQ, HOXD3, SEC24B, RIC1, ARHGAP1, AP5B1, FJX1, RARA, MTX1, ZBTB10, AGAP2, TRMT44, RSBN1, TMEM74, PCDH17, CASKIN1, SEC61A1,
PARD6B, TMTC3, VDAC1, PCLAF, SMAD2, ATF3, MCPH1, ECHS1, KLF17, RETREG2, REL, MNS1, CYYR1, CACNA1D, MSI2, LRRC34, MANBA, ATRAID, PDGFA, NFAT5, LSM5, THEM6, PTMS, RHBDL3, PHKA2,
PIGV, BAALC, SRR, PDE4DIP, ARHGAP32, TMEM129, LINGO1, ULK3, BCL7C, TMEM120B, GNPAT, EPN2, HHEX, MAGI1, RNF157, CUL4A, DRD4, LONRF1, ABI2, CHORDC1, CNN1, LRRC24, PPP1R12C, SMAD9, PYCARD,
ARMH3, REEP1, ARFGAP3, UQCRH, XRCC3, AFAP1L1, CPLANE1, PRPF38A, LEPR, TADA1, PCYOX1L, FCRL1, MYL9, DIS3, PRSS21, BCR, MPND, PTPN23, SIM1, CEP15, PEMT, RXFP1, DNM1, ALKBH1, HNRNPA3,
RGS20, SH2D6, ARHGEF37, AKAP9, MGAT3, XPOT, TCP1, RTL5, MX2, NRSN2, CYP2R1, PAQR8, ACTR5, SPO11, MSN, CDC27, PJA2, PLEKHG2, GPI, ZDHHC11B, ZFP2, NME4, MEIS1, METTL21A, OSR1,
PRDM15, NEDD1, CCDC126, SYT2, CHMP4A, ASPNAT, FOXO1, C17orf67, MALL, SLC35D1, ZMAT1, ZNF596, ATP6V1E2, AKAP8L, JTB, RSAD1, RAC1, TRIM34, B3GAT3, RNF4, PAH, PRDM12, SCN3B, COX20, OSMR,
ECEL1, MLPH, CCNE1, DPH1, SHF, KDM3B, NPTX1, ZKSCAN3, H3-4, CCDC78, ADCK5, PCDHA8, BRD3OS, LIMA1, PYCR1, CHUK, ARL16, TICAM1, FH, PLPPR2, RARS1, MPV17L, LRRC49, ABT1, ALOX12B,
LACC1, SLC71A1, CHODL, MICOS13, CEPT1, GLS, STX16, SF3B3, CYP27A1, GSPT1, SLC35E1, GPHN, RELCH, AKAP7, PCBP2, TLE2, SIPA1L3, VSX1, CHAF1B, FAM53A, TBXAS1, TEX261, LRRC2, COMMD9, DECR1,
RANBP1, FAM32A, INA, PPM1F, PTS, MT1F, CLPTM1, CCN1, RFXAP, NIPSNAP2, PLPPR5, LMX1B, ARHGAP28, PPP4R3B, TMEM51, TADA3, SLC43A2, NANOS1, MED9, BLVRB, SSR4, GARNL3, KHDRBS2, FBXO31, FAM222B,
YME1L1, DUSP19, MAP2K5, POMT2, WEE1, BIN3, SMPD1, HNRNPLL, SAMD15, SLC1A2, RTCB, SMURF1, ANKLE2, TRIM39, PFN1, CTSD, RPS6KA2, PACRGL, AKAIN1, DUSP10, CYBA, SPAG9, ERBIN, KCTD2, THAP10,
NOSIP, OPA3, ASIC3, TEAD1, NOG, SLC18B1, TRMT61A, CTNND2, EBAG9, SRRM1, UPF3B, ZNF19, EIF2B1, BRSK1, ZNF7, SLC7A11, PLEKHB2, CAMK2D, RNF208, BRF2, C1GALT1, KBTBD2, SOBP, SURF4, AGO1,
MAPK8IP1, ZFPM2, TRIM22, C17orf107, MCM4, CACUL1, DAZAP1, CTCFL, MTG1, DENND2D, EBNA1BP2, SAP130, TCP11L2, GRIN2B, CLSTN1, SLC1A5, NMRK2, MAPK8IP2, STK32C, HADH, GGA2, TRDMT1, RHPN2, DISP2, TNK2,
PCSK6, PDF, EEF1AKMT4, TMEM248, ZNF26, GRIK5, MNX1, ANKZF1, FUBP1, NDUFS3, IQUB, ASH1L, CD8A, TBL1XR1, DUSP22, MARCHF8, UROD, DAW1, PKN1, ZBTB21, CNIH1, MECR, GSN, ASXL2, SYNGR3,
FEM1B, SLC33A2, DCDC2, JMJD1C, HADHB, PAG1, GOLGA6L7, NFIB, ATL1, FAS, CERS2, HOXC4, RRAD, SERTAD2, VARS2, E4F1, TPST1, SHROOM1, GPR139, ARL8A, SOCS7, GEN1, ZNF598, TXNRD3, ATP2B1,
WDR18, LRR1, ADGRL4, B3GALT6, RIMS3, LAMTOR2, SLC39A4, MINK1, DNAJC18, ZNF562, EGLN1, TTC38, ZHX1-C8orf76, AKNAD1, TAF1B, SIRT5, FGFR3, PHAX, MEGF11, BFAR, FEM1A, P4HB, AZGP1, DYNLT3, VPS54,
ZNF114, CNBD2, CNOT4, DNAAF8, ZNF212, CGNL1, MYO18A, LRRC32, GPS2, ZFAND6, MYO15A, MGST1, TMSB15B, SYNCRIP, KDM3A, RNASE11, FNDC4, GATA4, PARP12, SPSB4, BLCAP, MINPP1, MCUR1, DYRK4, IGDCC4,
PPP3CA, TMEM126B, NBPF11, PGM1, PFKFB3, RPL26L1, HARS2, EEF1AKMT4-ECE2, BRD10, NECTIN1, DDX51, APMAP, FST, BTG3, ICE1, SLC25A37, RPS27L, IGHV2OR16-5, ARL6IP4, EIF2AK1, ARHGEF1, GTPBP3, NECAB1, TMEM45B, PPP6R2,
WDR91, GSKIP, FOXK2, NKAIN3, MAP1S, CRMP1, SEMA6D, ANG, FCSK, RHOG, UQCRQ, ANKH, ANKRD13D, ZSCAN32, SLC46A3, DENND4A, PCED1B, NSFL1C, MARCHF5, TPCN1, RNF168, RNF8, RBM26, EBF4, LCP1,
RER1, METTL26, KANSL1L, ZNF678, ARNT, RPL21, AP1AR, RBFA, ANKRD6, AIDA, AKR1E2, RAB11FIP4, DNM2, ABTB1, SECISBP2L, PIGN, DNAJA4, SND1, DSCAM, KCNG2, CPT2, RPL5, NHERF1, GABPA, FBRSL1,
CABCOCO1, RASIP1, SLC12A7, B4GALT4, CXCR4, RASA1, TRIM11, ZNF181, WAS, RELL1, TRNAU1AP, TSPAN3, TP53INP1, SYDE1, VEPH1, HEATR5A, OTUD3, MGRN1, SPATA6, TTI2, SLC25A2, FAIM, ATP6V1G2, APH1B, ZNF71,
LITAF, ANO3, FHAD1, B3GNT7, SP4, AGBL5, AKT3, KAT2A, ZFP36L2, IFT80, GSTP1, TMED3, LRRIQ1, KIFC1, CRLF3, MAPT, NLRX1, MISFA, NRSN1, ANKIB1, RERE, TAFAZZIN, RAB35, ORC3, UBAC2,
CCNT1, ADA, PRSS50, ALDH2, SOS2, NDUFAF8, BOP1, RANBP2, IKZF1, NPY, ARMC3, ZBTB12, LRP6, RHOBTB1, FAT1, MAJIN, CNKSR3, TCEAL4, POLR3F, POPDC1, NOC2L, HMGXB4, ARHGAP27, EPRS1, NDUFB9,
PAPSS2, ZEB1, KCNQ4, DLST, PDK2, KLHL2, ATG9A, CDC42BPA, SH2B3, RHEB, SACK1G, BHLHE23, NUP133, TBCD, ZFP41, CDHR2, MADD, CTBS, SMIM10L2A, OTOP2, PITX1, PARP8, FAM120A, MTMR10, GNAZ,
ANKS6, EFCAB13, TPCN2, LYRM2, TSC22D1, ENKUR, SMOX, CLDN10, WBP4, PPIL6, SLC7A6OS, NDUFAF6, SACK1F, ABHD18, WDR41, GAS1, RGS22, NAP1L4, NRG1, FBXL14, C3orf52, BBS1, LY75, ELAC2, WNT3,
DIP2A, TRIAP1, CEACAM21, HLCS, TBC1D9, LNPK, CTDP1, ZNF414, RECQL4, FARS2, EIF1B, GIPC3, SLC5A6, WDR12, CFTR, TMEM237, RUFY2, SCAMP1, EMG1, ACP1, SNCB, POLR3GL, MYO7A, SH3RF1, JDP2,
DNAJC25, KIF1A, CES3, S100A6, ARHGAP17, INPP5K, MSR1, PODXL2, CAPS2, PDE4C, ANTXR1, CHFR, NPAS3, CPED1, PLA2G4B, PARP3, IDH3G, ZBTB11, FBN1, TLCD3B, KCTD10, MAPK11, OSBPL9, ITPKA, CDH8,
CYP27B1, GPRIN2, LCA5, TRABD2A, CYB5B, CENPK, TCL1A, NPEPPS, SERINC5, TYMS, DHCR24, C9orf85, TGIF2-RAB5IF, TMEM9B, SLC49A3, CELA2B, PLCB3, BCL9, CDX1, KHSRP, ANKRD50, CXCL16, PITPNC1, TRIQK, CBFA2T2,
CC2D2B, RARG, KLF15, LDLRAD3, USP21, PHEX, IRX1, KCNC2, ATP1B2, METTL25B, TMED2, ZFAND3, WNT9A, TDRD5, LRRK1, CDC73, B3GALNT2, CAST, SRSF4, EIF4G2, AP5S1, EFNA4, PRTFDC1, SRFBP1, ALDH1L1,
EED, IQCK, C2orf76, SEPHS1, VSIG2, ANKRD12, KMT5C, RPGRIP1, LSM7, TLCD4-RWDD3, PPM1J, AP1B1, FBXO5, IL4R, SYCE1L, FSD1, CREBZF, HOOK3, TOMM20L, ACAN, CYFIP1, COL5A3, LRAT, UTP25, TXLNA,
TNKS, ADRA2A, GPX6, TCTN1, NEK3, NT5C1A, AGK, ZNF248, METTL24, KLF14, ENPP3, HSF2BP, NR3C1, NCKIPSD, SCO2, RELA, MYO5A, DCPH1, CACYBP, GALNT6, DERL2, POLN, HNRNPR, C21orf91, PRR23A,
KIAA1755, MAPKAP1, IL17D, NRDE2, PSMD13, CKAP5, DGCR8, GRINA, MYCL, PLCD3, CAVIN3, METRNL, IGSF3, LRRC8A, TRIP10, IGDCC3, AKAP1, TRIM45, CMC4, EN1, RUNX1, HOXB3, RUFY4, FGF9, CRYBG3,
RARS2, SOD2, NPPB, PSD, EBPL, MAP3K14, PSMB7, CETN1, CMAS, NEURL1, SLC25A36, TFCP2L1, CLIC5, MTMR4, CCM2, EMID1, POLI, GUSB, FBXO47, ABHD5, TMEM64, SPATA1, ACOXL, LYRM4, DCAF16,
ADAM32, KLHL12, TIGD2, HMGB1, HOXB5, ADGRA2, ERMARD, LRP12, HAUS5, TMEM176A, POLRMT, RNF215, ASB6, PGPEP1L, MARCHF7, SBNO2, FASTK, ARAP1, DNAAF10, STYXL1, LAMB3, CCDC102A, RNASE4, GRK4, TTC4,
HK1, PTGER4, SLITRK5, BRD7, ART3, DNAAF1, MRLN, PKNOX2, CBX8, SLC67A1, TMEM134, AMPD3, FFAR1, C11orf91, AP3D1, ARFGEF3, MARCHF10, MTMR1, PHTF1, HPCAL1, INHBA, VPS37A, ZNF467, CHKB-CPT1B, FLT4,
GPATCH8, THBS4, SNTG2, INPP5A, TSR3, DIO3, ELP6, PYURF, NPAS2, KRAS, MRRF, ARRB2, TCP11L1, B3GNT5, SLC19A3, CLOCK, PARG, LYSMD4, HAPLN1, SLC66A1, BAZ2A, NEDD4L, ZFAND2A, INSYN1, ARPP21,
SMARCC1, TATDN2, LSM4, DUS4L, C1QTNF9B, ENTPD6, ENTPD1, MPP3, MAP6, GLTP, IDH1, PCMTD2, CAMKV, FIGLA, TENM3, GXYLT2, ADCY1, STAP2, ATXN7L1, CTNNA1, OGFOD3, TXN, WDR70, CDH20, DNAJC25-GNG10,
AK4, FBH1, SHH, RPS7, DGCR6L, TRIO, FAM234B, PDE7A, PRKCZ, ASAH2B, KCNQ2, TUBG1, GSTCD, C10orf90, LDHAL6A, RAP1GDS1, WNT2, CDKN3, N4BP1, SPSB2, PRR5, SV2B, FAM181A, RCAN1, IRAK2,
C2orf15, KANK3, R3HCC1, TRIM14, ZNF185, CFAP298, SREBF1, CSPG4, PROC, TNFRSF1A, CYP24A1, FAM131A, XPO5, IL17B, NLGN3, MRPL17, GPLD1, RGS17, LRRC74B, ZMPSTE24, RYR3, ATAD2, CLN6, WDR27, PRKAG2,
CDCA7, RB1, RPS6KA5, RAB27A, TTLL1, NCAPD2, CUEDC1, TSPAN14, ACOT7, VPS35, GANC, RUFY1, LHFPL4, ACOT12, DAPK2, ARL4A, HLA-DPA1, GHR, ZNF804B, EIF4E3, TMEM260, NEBL, POR, BTG2, CHRNA5,
CHD1, BCL9L, ATXN1L, IPPK, NFKB1, ARMC7, HTRA3, BCAS1, CEP78, PLA2G6, USP44, CPSF3, MICU3, RALGAPB, TXNRD2, NEFM, DTHD1, NTN3, TRBJ2-7, MFAP5, GORASP2, KNOP1, WDR45, SELE, NT5M,
CLK3, PDCD2L, AMIGO2, TMF1, PPM1G, C18orf21, UROS, ANKRD36, DNAJC16, SPATA2, LRRC57, ATXN7L2, ST8SIA5, NAA50, TPGS1, INCA1, CDC14B, ALAD, TMEM79, GART, SRP19, SMG9, NHSL3, OSBPL10, C9orf78,
TCEA2, CCDC93, ACHE, PWWP3B, TTC31, CENPP, STRC, MBNL3, ZNF891, SSX2IP, G0S2, FEM1C, EIF3B, CEP57, DCTD, TMEM106B, ANKRD54, PREB, SPTY2D1, FBLN5, FBXO16, RABEPK, MED11, RUNDC1, GRM8,
AGXT, DNAJC24, LYPLAL1, ADAMTSL2, TGFA, MACIR, ZNF2, GSTO2, MRPL28, TAF9, STK24, EPHX3, ARHGEF40, TRIOBP, FKBP3, TEDC1, TNFSF11, NKPD1, LARP4, LAPTM4B, SNAI3, ZNRF2, HRH3, BHLHE40, PALS1,
SEPTIN4, KCNK5, RAP1A, TPTE, RAB42, TMEM87B, MMP14, PDE2A, CLIC4, KISS1R, TNFRSF12A, EVI5, NEUROG3, FGF22, TMTC1, NENF, SEMA5A, RSAD2, VPS13A, WDHD1, PANK4, DNAI1, SH3GLB2, SLC17A7, FLYWCH2,
ADPGK, TMCC2, RAP1B, TTC21B, IFNGR2, TRUB1, ANKMY1, TMEFF1, HELT, RNF13, SLC25A12, CRYL1, USF2, AMIGO1, SHCBP1L, PKDCC, ZNF195, PTCD1, ZBED1, ZNF511-PRAP1, GALK1, SNTB2, EDARADD, TAB1, XKR5,
PLEKHA2, ZNF581, BNIP1, PTDSS2, COL23A1, LTBP3, COL27A1, CHMP3, KLHL35, BTBD2, PTPRZ1, CCDC142, LRRC8B, TYSND1, VIP, DHX38, PDCD6IP, NDST3, PIK3IP1, RNF213, LARS1, SLC43A3, TPP2, DTNBP1, C5orf15,
GLIS3, OTUD7B, ETV2, EHHADH, ZNF514, FZD10, SLC31A2, SCLY, SNRNP40, HNRNPDL, COPS5, BLMH, CYBC1, ATP7B, BANP, VKORC1, RPS6KC1, ECHDC1, FAM120A2P, NLRP1, IQCH, WARS1, ERBB3, ARHGAP22, CFAP100,
ARHGEF7, GFRA2, AHI1, OLFML2B, ALG1, HDDC3, UIMC1, ARHGDIG, MAX, INTS15, MXRA5, METTL13, SNX5, VWA3B, JMY, TNXB, PCSK1, WIPF3, ATAD3A, CCDC77, ETV5, TEX38, PYROXD1, HOXD8, KASH5,
PTPN9, TMEM200C, LCN2, PHACTR3, VPS37D, TUBGCP2, AQP5, PDE4D, HSP90AB1, SNRPA1, GON7, PCNP, NPY2R, MOCOS, CCDC146, DLGAP3, PDK3, CPLX2, COLEC11, DMRT1, RHBDF1, CHRNA3, SCARF2, COMP, CSF3R,
ZIC4, UBR2, SBF2, DRGX, MRPL55, PIAS3, SESTD1, PFN4, WDR82, P2RY2, MRM2, DSG2, TEX9, PTPRB, TCERG1L, NKD2, MIF, RPP25L, NFIC, KCNB1, RAB12, EIF3H, TMEM200A, EZH1, ENTREP2,
FLOT1, SERINC3, ATP6V0B, DHRS13, LMNA, TP63, PTGDR, NFIA, SPCS3, CD24, SCN1B, UGGT2, NBN, PHIP, CDC16, GJB2, ADAD2, GBX2, ELOC, MAT2B, EMP2, CDKL1, PLAGL1, ACLY, PREP,
BLOC1S6, ZNF263, ADCY9, SNX3, LMO4, GARIN5A, NALF2, UBE2Q2, COG5, ATP5F1D, ASB13, MARVELD3, CAPN5, GALNTL6, GRHL1, ITGAE, NARF, ALDH3A2, TOMM5, KLHL22, TRPA1, DMTF1, WIPI1, AGGF1, FRMD4B,
HTR4, ASIC1, NKTR, LETM2, ZNF483, AXL, LONRF3, WDR48, SLC12A6, NANOS3, AK6, PLEC, LRRC25, AMDHD2, MACROH2A1, PIGC, PIGZ, SLC22A5, NUP93, FBLN7, PARD6A, ZBTB8B, HOXA5, RNF31, CCZ1,
KLF3, HORMAD2, MAP3K10, ARVCF, TMC7, NOP14, CRACR2A, PTRHD1, PTCHD1, ACTR3B, TSC2, RBM15B, LINC02693, CATSPERZ, CDYL2, MKRN2, RUMY1, ATP10A, ABCG1, RAB11FIP2, ZBED3, HNRNPUL1, SOWAHC, SIAH2, ZNF470,
SLC6A8, SYT12, GM2A, DUSP2, TRH, TYW1B, CARMIL2, SLC39A3, ARID3C, LRRC27, PDGFD, MARVELD2, LHFPL5, COX5A, PIM3, DOK7, PIR, NT5DC1, TTF2, PLK3, PBRM1, FAM151B, ZNF106, ZNF710, ENOPH1,
RASL10A, CNOT6L, ZSWIM9, RNF180, MAN2A1, CPD, SIPA1, SNF8, KCNA1, HGS, IFRD2, DCAF8, TCEAL2, MEF2D, PSD2, PITPNM1, TMEM271, MED30, NOL4, FRRS1, MLLT10, PIP4P1, ATP6V0E2, HCFC1, KCNK15,
TUBGCP6, CCDC136, CIAO1, AKTIP, MEA1, GPRASP1, SNAI1, DNAJB2, HNRNPU, FGFR1, ODF2, GLS2, PLK5, COMMD6, GLYR1, REEP5, EIF3M, SLC9A1, TMEM161A, GRM7, ESD, HINFP, ADD3, ORAI3, TST,
CIAO2A, FAM229A, SLC39A8, ZC3H4, AIRIM, JADE1, ARL6IP5, APOC4, TNIP2, SLC48A1, AMER3, SNCAIP, NUP155, S100A2, ZNF653, ZNF169, NMU, CREM, SFSWAP, C11orf68, AHDC1, ARHGEF10L, RGS11, ARHGAP21, TTC39A,
FGF10, MAP3K11, PRKAR1A, SURF2, VAMP2, ABCC2, MAT2A, ZNF516, SYN3, FEZF2, WDCP, DPH7, FUCA2, MED27, FAM117A, ANKHD1, RWDD1, DLG2, GFAP, ACOT13, SUPT4H1, CFD, ZNF148, BCAP31, FRAT1,
ZIK1, TOX2, ROCK2, ASAP3, HECTD1, POLR2B, LPCAT1, C8G, NRG4, CARD8, ETV4, ANGPTL6, FBXO2, PPP1R26, ZDHHC24, TMEM74B, SPACA1, VPS51, HIC1, TP53TG5, LY6H, SLC35A1, C14orf132, SNPH, TLX1
